SOX13 (SRY-box transcription factor 13)
Homo sapiens, ChEA3 tissue library, lymphatic

Content: genes co-expressed with the factor in samples of this tissue

Co-expressed genes (300):
EPB41L1, CTSF, CRIP2, PTPRU, ATN1, OCRL, PPL, ANKS1A, CPQ, OLFML2B, DZIP1, HEPH, FAM149A, THRA, PCGF2, SNCG, ME3, LGI4, ANXA4, TEAD3, DBNDD2, HTRA1, SDC2, TRIP6, CYBRD1,
ZFYVE21, ABCA8, GOLGA5, MOCS1, TRIP10, STS, ROBO3, CALD1, YBX3, ITGA7, FHL2, ST3GAL4, ZBTB47, LIMA1, LRP11, TCEAL9, PCDHB6, PTPN21, FKBP7, CACHD1, DPYSL3, MYOZ1, RAB2A, TBX15, EPHX1,
FAM13C, MAP4K3, PTPN3, LAPTM4A, NUPR1, PPIC, RAB23, AMOTL2, KANK2, GARNL3, FBLN1, IL20RA, SEPTIN5, ZFPM2, PARVA, HID1, COX7A1, MTUS1, MAOB, CHRDL1, IRAG1, CTIF, RCAN2, PDZRN3, ADAM33,
CTHRC1, TGFB1I1, CAP2, ATP7B, ZNF467, RBPMS, GGT5, PAM, TPM1, PCYOX1, BOC, BCAM, PCDHGC3, GABRE, FHL1, SNX33, CLU, PHLDB1, C1orf226, MANBAL, AOC3, ARHGEF17, CYP4Z1, NTM, CASKIN2,
ZNF423, ZDHHC1, EFEMP2, OSMR, DIP2C, PDE1A, RADIL, SORBS3, VIT, RAB34, ITGB4, SHB, PLCD3, TNS2, GAREM1, ITSN1, ELN, FAM229B, NFIX, FAXDC2, EVA1C, FAM219A, DNAJB5, PACSIN3, TM9SF3,
PDLIM7, CD276, MYO1D, PTPRM, BCL2L2, GYG2, ASPH, PPP1R3C, SERPINF1, ANKRD29, EBF4, PLEKHA4, PTPRA, DOCK6, MSRB3, RRBP1, ADCY5, PALM, FGF1, GSTM5, B3GNT3, PTN, EPHA2, ITGB5, PDGFC,
PDGFRB, TMEM43, LHFPL6, PYGB, ADGRL3, RAB3IL1, FERMT2, KLHL13, DNALI1, PHLDB2, SLC4A3, ADCY6, ADGRA2, SH2D4A, NEK11, CPXM2, C1orf198, A2M, KCTD15, SGCD, TRDN, PTTG1IP, MAPRE3, VCL, SFRP1,
TMBIM1, RBFOX2, GATA2, PROS1, RTL8B, RAMP2, CRTAP, SLC66A1LP, TMOD1, ARPIN, MYLK, CPE, TCEAL4, ISLR, TRPM3, SPEG, P3H3, ATP2A2, SDCBP, GEM, CDC50B, ANO1, RARRES2, MRAS, EDIL3,
HCFC1R1, ADGRG1, OBSL1, SMARCA1, PLAAT1, HOXD8, C1orf54, SCARA3, SPRY2, PCDHB7, MEIS3, DYNC1I1, MXRA8, EPAS1, TEAD1, COL6A2, PCP4L1, ADGRA3, SPOCK1, PDLIM3, GDF10, ACACB, PRKAA2, XG, VAT1,
DSTN, APCDD1, SMOC2, ZNF618, PCDH1, TMEM47, NMB, MXRA7, HLF, KCTD3, SEMA3B, MCF2L, LRATD1, FBLIM1, MARVELD1, PALM2AKAP2, TJP2, SOX9, MKX, ECSCR, LYNX1, DTNA, HFM1, PALMD, CYP4B1,
JAM3, NHERF2, DAB1, ALDH1A2, FMOD, EPS8L1, LEPROT, C11orf52, SMTN, PALLD, KCNQ4, ITGBL1, REM1, RERG, SGIP1, TMEM255B, EBF3, GALNT15, PRELP, TRPM4, NYNRIN, PPP1R14A, IL17RC, ADCY4, CPNE2,
WFS1, PGRMC1, RIPPLY2, S100A13, ACKR3, C3, EBF2, TMEM132C, LRP5, CD34, AQP1, RNF130, PTPRF, NHS, MMP14, TGFBI, EPS8, MYLKP1, CCDC3, SH3PXD2B, SH3D19, RBPMS2, DNAAF9, HFE, PDE3A
